HuGE Navigator Gene-Phenotype Associations
Organism: Homo sapiens
Source: Harmonizome
Gene-phenotype associations extracted from published GWAS by automated text-mining

Pica: TMPRSS6
  An appetite for and the persistent ingestion of non-food substances such as clay. In order to diagnose pica, this behavior must have persisted over a period of at least one month. (Human Phenotype Ontology, HP_0011856)
Retinal Perforations: IL6
Giant Lymph Node Hyperplasia: IL6, IL6R, IL6ST
Ornithine Carbamoyltransferase Deficiency Disease: OTC
Cafe-au-Lait Spots: NF1, SPRED1
  Cafe-au-lait spots are hyperpigmented lesions that can vary in color from light brown to dark brown with smooth borders and having a size of 1.5 cm or more in adults and 0.5 cm or more in children. (Human Phenotype Ontology, HP_0000957)
Cytochrome-c Oxidase Deficiency: MT-TL1, SURF1
Lymphoma, Large-Cell, Immunoblastic: JAK2
Skull Base Neoplasms: TBXT
Staphylococcal Skin Infections: TLR2
Thyroglossal Cyst: BRAF
  An abnormality of the thyroid gland owing to the presence of a fibrous cyst resulting from the persistence of the thyroglossal duct. (Human Phenotype Ontology, HP_0010518)
Neurodermatitis: SLC6A4
Mesenteric Vascular Occlusion: F2, F5, MTHFR
Costello Syndrome: HRAS
  OMIM mapping confirmed by DO. [SN]. (Human Disease Ontology, DOID_0050469)
Anticipation, Psychological: BDNF, GABRA2, PDYN
Neoplasms, Nerve Tissue: BRAF, CDK4, CDKN2A, EGFR, KRAS, PIK3CA
Cholecystitis, Acute: FGFR4
Iatrogenic Disease: BMP15, FSHR, ITGB3, LHCGR, PRNP
Endodermal Sinus Tumor: BAK1, DMRT1, KITLG, SPRY4
  A germ cell cancer that has_material_basis_in cells that line the yolk sac of the embryo. (Human Disease Ontology, DOID_1911)
Reflex: BDNF, CRHR1, CYP1A1, GSTM1, GSTT1, SLC6A4
Adrenal Rest Tumor: CYP21A2
Lymphoma, Large-Cell, Anaplastic: PRF1, SH2D1A, UNC13D
Blepharoptosis: DLGAP1, FOXL2, PAX6
  An eye disease characterized by the drooping or falling of the upper or lower eyelid. (Human Disease Ontology, DOID_0060260)
Choreatic Disorders: HLA-DQB1, HLA-DRB1, TNF
Brain Hemorrhage, Traumatic: IL1B, IL1RN
Renal Aminoacidurias: ABCB6
Inflammatory Breast Neoplasms: IL13, IL4, MYC, NFKB1
Dyslexia, Acquired: BRAF, PTPN11, RAF1, SOS1
Keratoderma, Palmoplantar: CFTR, GJB2, GJB3, GJB4, LORICRIN
Jaw, Edentulous: FGFR1OP2, IL1B, IL1RN
Mastocytosis, Cutaneous: KIT, TPSAB1
